# protein localization to nuclear envelope

Organism: Bos taurus
Source: Gene Ontology annotations
Aspect: biological process
Evidence codes: IBA biological aspect of ancestor

A process in which a protein is transported to, or maintained at, a location within a nuclear envelope.

Genes annotated directly (2):
- LMNA (lamin A/C): involved in, IBA
- LMNB2 (lamin B2): involved in, IBA

Further genes annotated to more specific terms (3):
- NUP155 (nucleoporin 155)
- TMEM147 (transmembrane protein 147)
- NUTF2 (nuclear transport factor 2)

Identifier: GO:0090435
Synonyms: protein localization in nuclear envelope
Parent terms: is a protein localization to nucleus
Child terms with annotated genes: protein localization to nuclear inner membrane (2); protein localization to nuclear pore (1)
